# UTP thiamine diphosphokinase activity

Organism: Homo sapiens
Source: Gene Ontology annotations
Aspect: molecular function
Evidence codes: IDA direct assay; IEA electronic annotation

Catalysis of the reaction: UTP + thiamine = UMP + thiamine diphosphate.

Genes annotated directly (1):
- TPK1 (thiamin pyrophosphokinase 1): enables, IDA PMID:38547260; IEA

Identifier: GO:0141200
Parent terms: is a diphosphotransferase activity
